Asxl1 (ASXL transcriptional regulator 1)
Mus musculus, TFLink, small-scale evidence

Targets (1):
- Fabp4 (fatty acid binding protein 4, adipocyte): inferred by curator [TRRUST]; PMID 21047783, 29087512
